Organism: Schizosaccharomyces pombe
Source: Gene Ontology annotations
Aspect: biological process
Evidence codes: IBA biological aspect of ancestor; IDA direct assay; IEA electronic annotation

Genes annotated directly (2):
- SPOM_SPBC1683.02 (adenine/adenosine deaminase family protein): involved in, IBA; IEA
- dea2 (adenine deaminase Dea2): involved in, IDA PMID:14643670; IDA PMID:18673302; IBA; IEA

GO term: hypoxanthine salvage
Any process that generates hypoxanthine, 6-hydroxy purine, from derivatives of it without de novo synthesis.
Identifier: GO:0043103
Parent terms: is a purine nucleobase salvage; is a hypoxanthine biosynthetic process
